Cerebral hemorrhage traumatic
Rattus norvegicus, miEAA, MNDR precursor

microRNAs (3):
rno-mir-10b rno-mir-362 rno-mir-148b
